carbidopa
Homo sapiens, DSigDB

Evidence: ChEMBL activity

Targets (7):
- ALDH1A1 (aldehyde dehydrogenase 1 family member A1): Potency 7079.5 nM
- EHMT2 (euchromatic histone lysine methyltransferase 2): Potency 3162.3 nM; Potency 10000.0 nM
- HPGD (15-hydroxyprostaglandin dehydrogenase): Potency 25118.9 nM; Potency 28183.8 nM; Potency 22387.2 nM
- HSD17B10 (hydroxysteroid 17-beta dehydrogenase 10): Potency 19952.6 nM; Potency 158.5 nM
- KDM4A (lysine demethylase 4A): Potency 79432.8 nM
- KDM4E (lysine demethylase 4E): Potency 3548.1 nM; Potency 2238.7 nM
- MAPT (microtubule associated protein tau): Potency 14125.4 nM; Potency 15848.9 nM
